Organism: Homo sapiens
Source: MSigDB 2026.2.Hs, Human Phenotype Ontology

Members (45):
- BSCL2 (BSCL2 lipid droplet biogenesis associated, seipin)
- PDK3 (pyruvate dehydrogenase kinase 3)
- SBF2 (SET binding factor 2)
- GYG1 (glycogenin 1)
- SQSTM1 (sequestosome 1)
- TOP3A (DNA topoisomerase III alpha)
- TTN (titin)
- MATR3 (matrin 3)
- TIA1 (TIA1 cytotoxic granule associated RNA binding protein)
- DST (dystonin)
- PNPLA2 (patatin like domain 2, triacylglycerol lipase)
- MARS1 (methionyl-tRNA synthetase 1)
- NEB (nebulin)
- MORC2 (MORC family CW-type zinc finger 2)
- GNE (glucosamine (UDP-N-acetyl)-2-epimerase/N-acetylmannosamine kinase)
- HARS1 (histidyl-tRNA synthetase 1)
- ARHGAP19 (Rho GTPase activating protein 19)
- SNUPN (snurportin 1)
- DYSF (dysferlin)
- YARS1 (tyrosyl-tRNA synthetase 1)
- HINT1 (histidine triad nucleotide binding protein 1)
- BICD2 (BICD cargo adaptor 2)
- POLG (DNA polymerase gamma, catalytic subunit)
- COL13A1 (collagen type XIII alpha 1 chain)
- TK2 (thymidine kinase 2)
- MYH7 (myosin heavy chain 7)
- HSPB8 (heat shock protein family B (small) member 8)
- GJB1 (gap junction protein beta 1)
- LDB3 (LIM domain binding 3)
- LAMB2 (laminin subunit beta 2)
- HSPB3 (heat shock protein family B (small) member 3)
- RRM1 (ribonucleotide reductase catalytic subunit M1)
- FLNC (filamin C)
- REEP1 (receptor accessory protein 1)
- RTN2 (reticulon 2)
- DCTN1 (dynactin subunit 1)
- CADM3 (cell adhesion molecule 3)
- MFN2 (mitofusin 2)
- PMP22 (peripheral myelin protein 22)
- GDAP1 (ganglioside induced differentiation associated protein 1)
- GARS1 (glycyl-tRNA synthetase 1)
- NEFL (neurofilament light chain)
- CAV3 (caveolin 3)
- COLQ (collagen like tail subunit of asymmetric acetylcholinesterase)
- LMNA (lamin A/C)

Gene list: HP_HAND_MUSCLE_WEAKNESS
Hand muscle weakness. Reduced strength of the musculature of the hand. [https://orcid.org/0000-0002-0736-9199]
Exact source: HP:0030237
